# Double-stranded RNA-binding domain

Organism: Homo sapiens
Source: Harmonizome dataset InterPro Predicted Protein Domain Annotations
Set type: protein domain
Association: protein-protein domain associations by sequence similarity to domain signatures
Measurement: association by computational motif search

Genes (28):
- A1CF (APOBEC1 complementation factor)
- ADAD1 (adenosine deaminase domain containing 1)
- ADAD2 (adenosine deaminase domain containing 2)
- ADAR (adenosine deaminase RNA specific)
- ADARB1 (adenosine deaminase RNA specific B1)
- ADARB2 (adenosine deaminase RNA specific B2 (inactive))
- CDKN2AIP (CDKN2A interacting protein)
- DGCR8 (DGCR8 microprocessor complex subunit)
- DHX9 (DExH-box helicase 9)
- DICER1 (dicer 1, ribonuclease III)
- DROSHA (drosha ribonuclease III)
- DUS2 (dihydrouridine synthase 2)
- EIF2AK2 (eukaryotic translation initiation factor 2 alpha kinase 2)
- ILF3 (interleukin enhancer binding factor 3)
- MRPL44 (mitochondrial ribosomal protein L44)
- MRPS5 (mitochondrial ribosomal protein S5)
- MTRF1 (mitochondrial translation release factor 1)
- MTRF1L (mitochondrial translation release factor 1 like)
- MTRFR (mitochondrial translation release factor in rescue)
- NKRF (NFKB repressing factor)
- PRKRA (protein activator of interferon induced protein kinase EIF2AK2)
- RPS2 (ribosomal protein S2)
- SLC4A1AP (solute carrier family 4 member 1 adaptor protein)
- SON (SON DNA and RNA binding protein)
- STAU1 (staufen double-stranded RNA binding protein 1)
- STAU2 (staufen double-stranded RNA binding protein 2)
- STRBP (spermatid perinuclear RNA binding protein)
- TARBP2 (TARBP2 subunit of RISC loading complex)

Link: https://www.ebi.ac.uk/interpro/entry/IPR014720
